Organism: Homo sapiens
Source: Enrichr library DSigDB
Set type: genes related to a drug: targets, kinase assay hits, perturbation signatures and literature links
Resource: http://tanlab.ucdenver.edu/DSigDB/DSigDBv1.0/

Genes (65):
SLC22A3 SLC22A4 GNAS NPPA PDGFB NPPB TGFB1 PTGER2 SLC22A1 FASLG ADRB3 NPY2R GJA1 ARRB2 ADRA1D KDM4E MAPK3 HCRTR1 BAZ2B REN IL1B CYP2D6 IL12B UGT2B4 MMP2
INS KCNJ4 RYR2 CSF2 ARRB1 ABCB1 SLC22A2 TNF AGT ADIPOQ FKBP1B AVP DRD1 HMOX1 EDN1 CRP IL10 FAS IL12A HBEGF MMP9 ADRB1 UGT2B7 NPY1R ADRA1A
MPO EGFR GRK2 UGT1A1 MAPK1 KCNK3 OXTR ACE DRD2 KCNH2 MAP4K2 ADRB2 ADRA1B IFNG CASP3

Gene list: carvedilol CTD 00001961
